Gene set: Ascites
Species: Homo sapiens
Database: Harmonizome dataset DisGeNET Gene-Phenotype Associations
Description: Accumulation of serous fluid in the spaces between tissues and organs in the cavity of the abdomen. (BRENDA Tissue and Enzyme Source Ontology, BTO_0000091)
Link: https://www.disgenet.org/browser/0/1/0/C0919899
Set type: phenotype
Association: gene-phenotype associations curated from genetic association studies
Measurement: genetic association by data aggregation from genome-wide association and other genetic association studies

Genes (195):
ADAMTS3, AGGF1, AHR, ALB, ALG8, ALG9, ALK, AQP1, AQP2, ARHGAP31, ARHGEF1, ARID1A, ARL6IP6, ARSI, ATAD2, BECN1, BMAL2, BMP2, BRAP, BRCA2, BUB1, BUB1B, BUB3, C1QA, C1R,
CCBE1, CCL2, CCR2, CD55, CDKN2A, CDX2, CEACAM5, CEACAM8, CEP55, CEP57, CFTR, CHPT1, CHRM3, CLDN5, CLDN7, CNR1, CRP, CST2, CST5, CST6, CTRC, CXCL10, CXCL12, CXCR3, CXCR4,
DGUOK, DHDDS, DIS3L2, DLL4, DNASE1L3, DOCK6, DPP4, EOGT, ERBB2, ERCC4, EWSR1, F2, F5, FAH, FAM111A, FARSB, FAT4, FGF3, FGFR2, FLI1, FSHR, GBA1, GBE1, GORASP1, GPI,
GPR35, GPR4, GUSB, HFE, HMGA2, HRAS, HSPA1A, HSPA1B, IL10, IL12A, IL12RB1, IL1A, IL1B, IL2, IL4, IL6, IMPA1, INHBA, IRAK1, IRF5, JAK2, KIF22, KLK4, KLK5, KLRC1,
KLRC4-KLRK1, KLRK1, KRAS, LBR, LCN2, LEP, LIF, LIPA, LYZ, MCAM, MCL1, MEFV, MMEL1, MMP9, MPO, MRPL40, MRPS22, MST1, MT-CO2, MUC16, MUC2, MYBPC3, MYC, NAAA, NDRG1,
NECTIN2, NEU1, NOTCH1, NPHS1, OBP2A, ODC1, OSTM1, PAPPA, PDE5A, PIEZO1, PLA1A, PLVAP, POU2AF1, PRKAG2, PRKAR1A, PRKCSH, PROM1, PRSS1, PTGS2, RAB27B, RB1, RBPJ, RELA, REN, RHBDF2,
SCARB2, SEMA4D, SLC17A5, SLC25A21, SMUG1, SNCG, SOD1, SOX18, SP110, SPIB, SPINK1, SPP1, STAT3, STAT4, SYT1, TAPT1, TBPL1, TCF4, TERF2, TFAM, TGFB1, TGFBI, TGFBR2, TNF, TNFRSF1B,
TNFSF10, TNFSF15, TNPO3, TP53, TRIP13, TSC1, TSC2, TSC22D3, TTR, TUBB3, TYMS, UQCRFS1, USP18, VEGFA, VPS13A, VWF, WDR35, WNK1, WT1, XCL1
